Organism: Homo sapiens
Source: Harmonizome dataset Pathway Commons Protein-Protein Interactions
Set type: interacting protein
Association: protein-protein associations from low-throughput or high-throughput protein-protein interaction data
Measurement: association by data aggregation

Genes (697):
A1CF ABCF1 ACADM ACLY ADRM1 AHNAK AIMP1 AIMP2 ALKBH5 ALPG ALPP ALYREF ANXA2 APBA2 API5 ARHGEF2 ASCC3 ASPH ATAD3A ATAD3B ATP5F1C ATP5F1D ATP5PB ATP5PO ATP6AP2
ATXN2L AUH BCLAF1 BCLAF3 BMS1 BRIX1 BUD23 BUD31 BYSL C19orf53 C1QBP C8orf33 CALD1 CALM1 CAMK2G CAMSAP3 CAPRIN1 CAVIN1 CCAR1 CCDC59 CCDC88C CDC42 CDC5L CDH1 CDK1
CELF1 CELF2 CENPV CFAP410 CHCHD1 CHCHD3 CHCHD6 CHD3 CHEK1 CHERP CHLSN CHTF18 CHTOP CIRBP CKAP4 CKAP5 CLNS1A CLTC CMAS CNBP COA5 COL17A1 COLGALT1 CPSF1 CPSF2
CPSF3 CPSF6 CPSF7 CPT1A CRYBG1 CSDE1 CSTF1 CSTF2 CSTF3 CTNND1 CWF19L1 CWF19L2 DAP3 DARS1 DARS2 DAZAP1 DBR1 DCXR DDX1 DDX17 DDX18 DDX21 DDX23 DDX28 DDX39A
DDX39B DDX3X DDX42 DDX46 DDX47 DDX5 DDX50 DDX54 DDX55 DDX56 DDX6 DECR1 DECR2 DHRS2 DHX15 DHX16 DHX30 DHX8 DHX9 DIMT1 DIS3 DKC1 DNAJC9 DUS3L EBNA1BP2
ECI2 EEF1D EEF1E1 EFTUD2 EHHADH EIF2AK2 EIF2S1 EIF2S2 EIF2S3 EIF3A EIF3B EIF3C EIF3D EIF3E EIF3F EIF3G EIF3H EIF3I EIF3J EIF3K EIF3L EIF3M EIF4A3 EIF4B EIF4G1
EIF4G2 EIF4H EIF5B ELAVL1 EMD EMG1 ENO1 EPB41 EPB41L1 EPRS1 ERH ERI1 ESRP2 EWSR1 EXOSC10 EXOSC2 EXOSC3 EXOSC4 EXOSC5 EXOSC6 EXOSC7 EXOSC9 FAM120A FANCE FARSB
FASTKD2 FBL FECH FGFBP1 FIP1L1 FLOT1 FMR1 FUBP1 FUBP3 FUS FXR1 G3BP1 G3BP2 GAPDH GDF15 GEMIN5 GNL3 GPT2 GRB7 GRSF1 GRWD1 GTF2B GTF2I GTPBP1 GTPBP10
GVINP1 H1-0 H1-10 H1-2 H1-3 H1-4 H1-5 H2BC12 H3C2 H4C6 HACD3 HADHB HDAC1 HDAC2 HDGF HDLBP HERC2 HEXIM1 HMGB2 HNRNPA0 HNRNPA1 HNRNPA2B1 HNRNPA3 HNRNPAB HNRNPC
HNRNPD HNRNPDL HNRNPF HNRNPH1 HNRNPH2 HNRNPH3 HNRNPK HNRNPL HNRNPLL HNRNPM HNRNPR HNRNPU HNRNPUL2 HPSE HSCB HSD17B4 HSD17B8 HSDL2 HSP90AA1 HSP90AB1 HSPA1B HSPA8 HSPA9 HTATSF1 IARS1
IFI16 IGF2BP1 IGF2BP2 IGF2BP3 IK ILF2 ILF3 IMP3 INF2 INTS10 INTS13 INTS14 INTS15 INTS3 IQGAP1 KARS1 KCNAB1 KCNAB2 KCTD12 KHDRBS1 KHSRP KIF2A KIFC1 KPNA2 KPNB1
LAD1 LAMA5 LARP1 LARP4 LARP4B LARS1 LDHA LDHB LIG3 LIN28B LIN7C LLGL2 LRPPRC LRRC59 LRRK2 LSG1 LSM12 LSM14A LSM14B LSM2 LSM3 LSM6 LSM7 LUC7L LUC7L2
LUC7L3 LYZ MAGOH MAP1S MAP4 MAP7D1 MARCKS MARK2 MARK3 MARS1 MATR3 MCM3 MCM4 MCM5 MED1 METTL16 METTL17 MGME1 MICU1 MISP MOGS MORF4L2 MPG MPHOSPH10 MPO
MRM1 MRPL11 MRPL22 MRPL40 MRPL48 MRPS11 MRPS14 MRPS18B MRPS18C MRPS2 MRPS23 MRPS27 MRPS28 MRPS31 MRPS34 MRPS35 MRPS7 MRPS9 MRTO4 MSH2 MSH3 MTDH MTHFD1 MTHFD1L MTREX
MYBBP1A MYO1A MYO1C N4BP3 NAA38 NACA NARS2 NAT10 NCBP1 NELFB NEURL4 NOA1 NOB1 NOL7 NONO NOP14 NOP16 NOP2 NOP53 NOP9 NPM1 NQO1 NSRP1 NSUN2 NSUN4
NUCLEOLIN NUDT21 NUFIP2 NUP153 NUSAP1 NXF1 PABPC1 PABPC4 PABPN1 PAN2 PARP1 PCBP1 PCBP2 PCBP3 PECR PEG10 PES1 PGAM5 PHF3 PKP3 PLEC PLEKHA7 PLK1 PLOD3 PLRG1
PNO1 PNPLA6 POLD1 POLD2 POLD3 POLR1A POLR1C POLR1G POLR2A POLR2B POLR2C POLR2D POLR2E POLR2H POLR2I POLR3A POLR3C POLRMT POT1 PPIG PPIL4 PPP1CA PPP1R10 PPP1R12A PRKDC
PRMT1 PRPF19 PRPF3 PRPF31 PRPF4 PRPF6 PRPF8 PRPSAP2 PRRC2A PRRC2C PSIP1 PSMD11 PSMD12 PSMD6 PSMD7 PSPC1 PTBP1 PTBP3 PTCD3 PTRH1 PTRH2 PUF60 PUS7 PUS7L PWP2
QARS QKI QPCTL RAD17 RAMAC RANBP2 RARS1 RARS2 RASAL3 RBBP4 RBM10 RBM12 RBM14 RBM15 RBM19 RBM22 RBM26 RBM27 RBM3 RBM39 RBM4 RBM42 RBM8A RBMX RCC2
RECQL RFC1 RFC2 RFC3 RFC4 RFC5 RGPD6 RNASEH1 RNF2 RNMT RNPS1 RPA1 RPA2 RPA3 RPL17 RPL19 RPL21 RPL22 RPL23 RPL23A RPL24 RPL26 RPL26L1 RPL27 RPL27A
RPL3 RPL31 RPL32 RPL34 RPL35 RPL35A RPL36A RPL37 RPL38 RPL5 RPL7A RPL8 RPLP2 RPP38 RPS10 RPS11 RPS12 RPS13 RPS14 RPS15 RPS15A RPS17 RPS18 RPS2 RPS21
RPS23 RPS24 RPS25 RPS26 RPS27 RPS28 RPS29 RPS3 RPS3A RPS4X RPS4Y1 RPS4Y2 RPS6 RPS6KB1 RPS7 RPS8 RPS9 RPSA RPUSD2 RPUSD3 RRP12 RRP1B RSL1D1 RTCA RTCB
RTRAF S100A10 SAFB2 SAMM50 SAP18 SART1 SCAF11 SEPTIN2 SEPTIN7 SEPTIN9 SERBP1 SF1 SF3A1 SF3A2 SF3A3 SF3B1 SF3B2 SF3B3 SF3B4 SF3B5 SFPQ SGPL1 SHMT2 SIRT7 SLC1A3
SLC25A3 SLC25A5 SLIRP SMARCAL1 SMARCC1 SMC3 SND1 SNRNP200 SNRNP70 SNRPA1 SNRPB2 SNRPD1 SNRPD2 SNRPD3 SOX15 SPATS2L SPECC1 SPIN1 SREK1 SRP14 SRP9 SRPK1 SRPRB SRRT SRSF1
SRSF11 SRSF2 SRSF3 SRSF4 SRSF5 SRSF6 SRSF7 SSB SSBP1 SSR1 SSRP1 STAU1 STRAP STRBP SUB1 SUN2 SUPT16H SUPT4H1 SUPT5H SYMPK SYNCRIP SYNE1 SYTL4 TAF15 TARDBP
TASOR2 TDRD5 TERF2 TFAM TFB2M TFPI THRAP3 TIA1 TIAL1 TMEM109 TMEM214 TMOD3 TMPO TOP1 TOP3A TOX4 TP53 TRA2A TRA2B TRIM25 TRIM28 TRIM29 TRIM56 TRMT112 TRMT2A
TRMT6 TRMT61A TSLIG2 TSLIG3A TSLIG3B TSLIG3C TSR1 TUBB TUFM TXN U2AF1 U2AF2 U2SURP UBAP2L UBC UCHL3 UHRF1 UPF3B USP10 USP20 USP39 VAPA VAPB VGF WDR36
WDR5 XAB2 XRCC1 XRCC5 XRCC6 XRN2 YARS2 YBX1 YTHDF1 YTHDF2 YTHDF3 YWHAE YWHAG YWHAQ ZC2HC1A ZC3H15 ZC3H4 ZC3HAV1 ZCCHC8 ZFP91 ZNF770 ZNF787

Gene set: POLDIP3
polymerase (DNA-directed), delta interacting protein 3. This gene encodes an RRM (RNA recognition motif)-containing protein that participates in the regulation of translation by recruiting ribosomal protein S6 kinase beta-1 to mRNAs. Alternative splicing results in multiple transcript variants. [provided by RefSeq, Jul 2013] (NCBI Entrez Gene Database, 84271)
Link: http://www.ncbi.nlm.nih.gov/gene/84271
